Muscle flaccidity
Homo sapiens, Human Phenotype Ontology gene annotations

A type of paralysis in which a muscle becomes soft and yields to passive stretching, which results from loss of all or practically all peripheral motor nerves that innervated the muscle. Muscle tone is reduced and the affected muscles undergo extreme atrophy within months of the loss of innervation.

Identifier: HP:0010547
Parent terms: is a Muscle weakness
Child terms with annotated genes: Episodic flaccid weakness (7)

Genes with this phenotype in their diseases (7):
- SIL1 (SIL1 nucleotide exchange factor): Marinesco-Sjögren syndrome (ORPHA:559, frequent)
- PLEC (plectin): Epidermolysis bullosa simplex with muscular dystrophy (ORPHA:257, very frequent)
- PEX6 (peroxisomal biogenesis factor 6): Deafness-enamel hypoplasia-nail defects syndrome (ORPHA:3220, occasional)
- UBE3B (ubiquitin protein ligase E3B): Oculocerebrofacial syndrome, Kaufman type (ORPHA:2707, frequent)
- LAMP2 (lysosome associated membrane protein 2): Danon disease (ORPHA:34587, very frequent)
- PEX1 (peroxisomal biogenesis factor 1): Deafness-enamel hypoplasia-nail defects syndrome (ORPHA:3220, occasional)
- MPV17 (mitochondrial inner membrane protein MPV17): mitochondrial DNA depletion syndrome 6 (hepatocerebral type) (OMIM:256810, 1/1)

Further genes annotated to more specific terms (7):
- CACNA1S (calcium voltage-gated channel subunit alpha1 S)
- GABRA3 (gamma-aminobutyric acid type A receptor subunit alpha3)
- KCNE3 (potassium voltage-gated channel subfamily E regulatory subunit 3)
- KCNJ18 (potassium inwardly rectifying channel subfamily J member 18)
- KCNJ2 (potassium inwardly rectifying channel subfamily J member 2)
- KCNJ5 (potassium inwardly rectifying channel subfamily J member 5)
- SCN4A (sodium voltage-gated channel alpha subunit 4)
